Tumor Predisposition Syndrome
Homo sapiens, Harmonizome dataset DisGeNET Gene-Disease Associations

Link: https://www.disgenet.org/browser/0/1/0/C3280492
Set type: disease
Association: gene-disease associations curated from genetic association studies
Measurement: genetic association by data aggregation from genome-wide association and other genetic association studies

Genes (16):
- BAP1 (BRCA1 associated deubiquitinase 1)
- BRAF (B-Raf proto-oncogene, serine/threonine kinase)
- BRCA2 (BRCA2 DNA repair associated)
- DICER1 (dicer 1, ribonuclease III)
- ETV5 (ETS variant transcription factor 5)
- FH (fumarate hydratase)
- KIAA1549 (KIAA1549)
- MRE11 (MRE11 double strand break repair nuclease)
- NF1 (neurofibromin 1)
- NF2 (NF2, moesin-ezrin-radixin like (MERLIN) tumor suppressor)
- PALB2 (partner and localizer of BRCA2)
- PMS2 (PMS1 homolog 2, mismatch repair system component)
- POT1 (protection of telomeres 1)
- TP53 (tumor protein p53)
- TSC1 (TSC complex subunit 1)
- VHL (von Hippel-Lindau tumor suppressor)
